negative regulation of cell proliferation (GO:0008285)
Danio rerio, FishEnrichr library GO Biological Process GeneRIF Predicted zscore

Set type: genes predicted for the term from their co-expression with genes already linked to it

Genes (94):
- ajuba (ajuba LIM protein)
- chd7 (chromodomain helicase DNA binding protein 7)
- cyp26a1 (cytochrome P450 family 26 subfamily A member 1)
- foxi1 (forkhead box i1)
- gdf3 (growth differentiation factor 3)
- sae1 (SUMO1 activating enzyme subunit 1)
- pip5k1aa (phosphatidylinositol-4-phosphate 5-kinase, type I, alpha, a)
- akap12b (A-kinase anchoring protein 12b)
- vangl2 (VANGL planar cell polarity protein 2)
- cdt1 (chromatin licensing and DNA replication factor 1)
- gpc4 (glypican 4)
- selenoh (selenoprotein H)
- sall4 (spalt-like transcription factor 4)
- vgll4l (vestigial like 4 like)
- apela (apelin receptor early endogenous ligand)
- esco2 (establishment of sister chromatid cohesion N-acetyltransferase 2)
- smo (smoothened, frizzled class receptor)
- eif4ebp3l (eukaryotic translation initiation factor 4E binding protein 3, like)
- kri1 (KRI1 homolog)
- ncapd2 (non-SMC condensin I complex, subunit D2)
- dvl2 (dishevelled segment polarity protein 2)
- nolc1 (nucleolar and coiled-body phosphoprotein 1)
- hcfc1a (host cell factor C1a)
- mapk14a (mitogen-activated protein kinase 14a)
- ezh2 (enhancer of zeste 2 polycomb repressive complex 2 subunit)
- cdc25b (cell division cycle 25B)
- ssrp1a (structure specific recognition protein 1a)
- cad (carbamoyl-phosphate synthetase 2, aspartate transcarbamylase, and dihydroorotase)
- ctcf (CCCTC-binding factor (zinc finger protein))
- slc43a1a (solute carrier family 43 member 1a)
- ruvbl1 (RuvB-like AAA ATPase 1)
- pcna (proliferating cell nuclear antigen)
- vrtn (vertebrae development associated)
- prpf8 (pre-mRNA processing factor 8)
- carm1 (coactivator associated arginine methyltransferase 1)
- foxh1 (forkhead box H1)
- snu13b (SNU13 homolog, small nuclear ribonucleoprotein b (U4/U6.U5))
- ror2 (receptor tyrosine kinase-like orphan receptor 2)
- igf2bp1 (insulin like growth factor 2 mRNA binding protein 1)
- sox11b (SRY-box transcription factor 11b)
- tor1 (torsin family 1)
- uhrf1 (ubiquitin-like with PHD and ring finger domains 1)
- arf1 (ARF GTPase 1)
- fbl (fibrillarin rRNA 2'-O-methyltransferase)
- smad5 (SMAD family member 5)
- nipblb (NIPBL cohesin loading factor b)
- dtl (denticleless E3 ubiquitin protein ligase adapter)
- pes1 (pescadillo ribosomal biogenesis factor 1)
- rac1a (Rac family small GTPase 1a)
- cdk2 (cyclin dependent kinase 2)
- actl6a (actin like 6A)
- alcamb (activated leukocyte cell adhesion molecule b)
- elavl1a (ELAV like RNA binding protein 1a)
- dkc1 (dyskerin pseudouridine synthase 1)
- plrg1 (pleiotropic regulator 1)
- stm (starmaker)
- sox19a (SRY-box transcription factor 19a)
- rad21a (RAD21 cohesin complex component a)
- ncaph (non-SMC condensin I complex, subunit H)
- etv4 (ETS variant transcription factor 4)
- snw1 (SNW domain containing 1)
- ybx1 (Y box binding protein 1)
- metap2b (methionyl aminopeptidase 2b)
- ccne1 (cyclin E1)
- ddx39ab (DExD-box helicase 39Ab)
- snai1a (snail family zinc finger 1a)
- ccnd1 (cyclin D1)
- arf5 (ADP-ribosylation factor 5)
- ctnna1 (catenin alpha 1)
- lbr (lamin B receptor)
- ttk (ttk protein kinase)
- tdgf1 (teratocarcinoma-derived growth factor 1)
- panx1a (pannexin 1a)
- vox (ventral homeobox)
- prim1 (DNA primase subunit 1)
- yap1 (Yes1 associated transcriptional regulator)
- smarcc1a (SWI/SNF related BAF chromatin remodeling complex subunit C1a)
- tbx16 (T-box transcription factor 16)
- hdac1 (histone deacetylase 1)
- ryk (receptor like tyrosine kinase)
- epb41l5 (erythrocyte membrane protein band 4.1 like 5)
- fgfr1a (fibroblast growth factor receptor 1a)
- rarab (retinoic acid receptor, alpha b)
- dld (deltaD)
- sox3 (SRY-box transcription factor 3)
- utp25 (UTP25 small subunit processor component)
- pou5f3 (POU domain, class 5, transcription factor 3)
- gspt1l (G1 to S phase transition 1, like)
- asb11 (ankyrin repeat and SOCS box containing 11)
- id1 (inhibitor of DNA binding 1, HLH protein)
- nucleolin (nucleolin multifunctional protein)
- slc16a1b (solute carrier family 16 member 1b)
- ddx27 (DEAD-box helicase 27)
- cnot8 (CCR4-NOT transcription complex, subunit 8)
